Phenotype: chemical compound accumulation: increased (intracellular succinate)
Species: Nakaseomyces glabratus CBS 138
Database: Candida Genome Database phenotype annotations
Parent terms: is a chemical compound accumulation: increased

Genes whose perturbation gives this phenotype (1):
- KGD1 (alpha-ketoglutarate dehydrogenase KGD1): null, haploid, classical genetics, kgd1:: kan, 172.7% higher PMID:20222442
